Disease: Leigh disease
Species: Rattus norvegicus
Database: Rat Genome Database disease ontology annotations
Description: A cytochrome-c oxidase deficiency disease characterized by progressive loss of mental and movement abilities. Symptoms usually begin between ages of three months and two years and include loss of appetite, vomiting, irritability and seizure activity.
Identifier: DOID:3652
Synonyms: infantile Leigh disease; infantile necrotizing encephalomyelopathy; infantile subacute necrotizing encephalopathy; juvenile Leigh disease; juvenile subacute necrotizing encephalomyelopathy; juvenile subacute necrotizing encephalopathy
Parent terms: is a cytochrome-c oxidase deficiency disease; is a Pyruvate Metabolism, Inborn Errors; is a Metabolic Brain Diseases, Inborn
Child terms with annotated genes: mitochondrial short-chain enoyl-CoA hydratase 1 deficiency (1); 3-methylglutaconic aciduria with deafness, encephalopathy, and Leigh-like syndrome (2); French Canadian Leigh disease (2); Leigh Syndrome due to Mitochondrial Complex IV Deficiency (1); Maternally Inherited Leigh Syndrome (2); Leigh Necrotizing Encephalopathy due to Pyruvate Carboxylase Deficiency (1); Leigh Syndrome, X-Linked (1); Leigh Syndrome Due To Mitochondrial Complex I Deficiency (3); Lipoyltransferase 1 Deficiency (1)
Evidence codes: ISO sequence orthology; ISS sequence or structural similarity

Genes annotated directly (61):
- Ndufa12 (NADH:ubiquinone oxidoreductase subunit A12): ISO from ClinVar PMID:25741868
- Ndufs1 (NADH:ubiquinone oxidoreductase core subunit S1): ISO from ClinVar PMID:25741868
- Col6a3 (collagen type VI alpha 3 chain): ISO from ClinVar
- Ndufa9 (NADH:ubiquinone oxidoreductase subunit A9): ISO from ClinVar PMID:25741868
- Surf1 (SURF1, cytochrome c oxidase assembly factor): ISO from ClinVar PMID:1044388; ISO from ClinVar PMID:10443880; ISO from CTD PMID:16765830; 2 more
- mt-Nd4l (NADH dehdrogenase 4L, mitochondrial): ISO from ClinVar PMID:10590437; ISO from ClinVar PMID:19394449
- Iars2 (isoleucyl-tRNA synthetase 2, mitochondrial): ISO from ClinVar PMID:25130867
- mt-Nd5 (NADH dehydrogenase 5, mitochondrial): ISO from ClinVar PMID:10589546; ISO from ClinVar PMID:11102991; ISO PMID:18495510
- mt-Co2 (cytochrome c oxidase II, mitochondrial): ISO from ClinVar PMID:10590437; ISO from ClinVar PMID:11799391
- Gfm2 (GTP dependent ribosome recycling factor mitochondrial 2): ISO from ClinVar PMID:25741868
- Ndufa10 (NADH:ubiquinone oxidoreductase subunit A10): ISO from ClinVar PMID:25741868
- Timmdc1 (translocase of inner mitochondrial membrane domain containing 1): ISO from ClinVar PMID:25741868
- Echs1 (enoyl-CoA hydratase, short chain 1): ISO from CTD PMID:25125611; ISO from ClinVar PMID:25393721
- Sod2 (superoxide dismutase 2): ISS from MouseDO
- Ndufaf6 (NADH:ubiquinone oxidoreductase complex assembly factor 6): ISO from ClinVar PMID:25741868
- mt-Nd6 (NADH dehydrogenase 6, mitochondrial): ISO from ClinVar PMID:10072046; ISO from ClinVar PMID:11241853; ISO PMID:20019223
- Sdha (succinate dehydrogenase complex flavoprotein subunit A): ISO from ClinVar PMID:11423010; ISO PMID:7550341
- Kgd4 (alpha-ketoglutarate dehydrogenase subunit 4): ISO from ClinVar
- Vps13d (vacuolar protein sorting 13 homolog D): ISO from ClinVar PMID:25741868
- Dlat (dihydrolipoamide S-acetyltransferase): ISO from ClinVar PMID:25741868
- Serac1 (serine active site containing 1): ISO from ClinVar PMID:25741868
- Parl (presenilin associated, rhomboid-like): ISS from MouseDO
- Ndufs8 (NADH:ubiquinone oxidoreductase core subunit S8): ISO from ClinVar PMID:25326637
- mt-Atp8 (ATP synthase 8, mitochondrial): ISO from ClinVar PMID:11062027
- Ndufaf2 (NADH:ubiquinone oxidoreductase complex assembly factor 2): ISO from ClinVar PMID:16200211
- mt-Co3 (cytochrome c oxidase III, mitochondrial): ISO from ClinVar PMID:11063732
- Fbxl4 (F-box and leucine-rich repeat protein 4): ISO from ClinVar PMID:23993193
- Ndufs3 (NADH:ubiquinone oxidoreductase core subunit S3): ISO from CTD PMID:14729820; ISO from ClinVar PMID:17576681
- Bcs1l (BCS1 ubiquinol-cytochrome c reductase complex chaperone): ISO from ClinVar PMID:17314340
- Cox15 (cytochrome c oxidase assembly factor COX15): ISO PMID:15235026; ISO from ClinVar PMID:25741868
- Lipt1 (lipoyltransferase 1): ISO from ClinVar PMID:25741868
- Ndufaf5 (NADH:ubiquinone oxidoreductase complex assembly factor 5): ISO from ClinVar PMID:16199547
- mt-Nd4 (NADH dehydrogenase 4, mitochondrial): ISO from ClinVar PMID:14581685
- Pyroxd2 (pyridine nucleotide-disulphide oxidoreductase domain 2): ISO from ClinVar PMID:25741868
- Coq9 (coenzyme Q9): ISO from ClinVar PMID:25741868
- Mtfmt (mitochondrial methionyl-tRNA formyltransferase): ISO from ClinVar PMID:21907147
- Taco1 (translational activator of cytochrome c oxidase I): ISO from CTD PMID:19503089
- Gfm1 (G elongation factor, mitochondrial 1): ISO from ClinVar PMID:16199547
- Ndufs4 (NADH:ubiquinone oxidoreductase subunit S4): ISO from ClinVar PMID:10944442; ISO from CTD PMID:11181577; ISO PMID:12616398; 5 more
- Lrpprc (leucine-rich pentatricopeptide repeat containing): ISO PMID:12529507; ISO PMID:17050673; ISO from ClinVar PMID:25741868
- Ndufs2 (NADH:ubiquinone oxidoreductase core subunit S2): ISO PMID:20819849
- Cox10 (cytochrome c oxidase assembly factor heme A:farnesyltransferase COX10): ISO from ClinVar PMID:22592081
- mt-Nd1 (NADH dehydrogenase 1, mitochondrial): ISO from ClinVar PMID:10520236
- Tpk1 (thiamin pyrophosphokinase 1): ISO from ClinVar PMID:17576681
- Ndufs7 (NADH:ubiquinone oxidoreductase core subunit S7): ISO from ClinVar PMID:10330338
- Atp5po (ATP synthase peripheral stalk subunit OSCP): ISO from ClinVar PMID:25741868
- Ndufv1 (NADH:ubiquinone oxidoreductase core subunit V1): ISO from ClinVar PMID:10080174
- mt-Nd2 (NADH dehydrogenase 2, mitochondrial): ISO from ClinVar PMID:10590437; ISO from ClinVar PMID:11820805
- mt-Co1 (cytochrome c oxidase I, mitochondrial): ISO from ClinVar PMID:10577941; ISO from ClinVar PMID:11349229; ISO from ClinVar PMID:15647368
- Fars2 (phenylalanyl-tRNA synthetase 2, mitochondrial): ISO from ClinVar PMID:22833457
- Foxred1 (FAD-dependent oxidoreductase domain containing 1): ISO from ClinVar PMID:20818383
- mt-Atp6 (ATP synthase 6, mitochondrial): ISO from ClinVar PMID:10590437; ISO from ClinVar PMID:16050984
- mt-Cytb (cytochrome b, mitochondrial): ISO from ClinVar PMID:10329023
- Dld (dihydrolipoamide dehydrogenase): ISO from ClinVar PMID:25741868
- Sco1 (synthesis of cytochrome C oxidase 1): ISO from ClinVar PMID:17576681
- Htra2 (HtrA serine peptidase 2): ISO from ClinVar PMID:25741868
- Fastkd2 (FAST kinase domains 2): ISO from ClinVar PMID:25741868
- Slc19a3 (solute carrier family 19 member 3): ISO from OMIA PMID:10664957
- mt-Nd3 (NADH dehydrogenase 3, mitochondrial): ISO from ClinVar PMID:11456298; ISO PMID:14705112
- Ercc8 (ERCC excision repair 8, CSA ubiquitin ligase complex subunit): ISO from ClinVar PMID:25741868
- Sdhc (succinate dehydrogenase complex subunit C): ISS from MouseDO

Further genes annotated to more specific terms (3):
Atp2b2, Pc, Pdha1
